Organism: Homo sapiens
Source: TFLink, small- and large-scale evidence (part 3 of 3)

Targets, continued:
VTN, A4GALT, HNRNPUL2-BSCL2, CHAMP1, WDR89, C2CD2L, ST6GALNAC4, CETN2, ARL2BP, GPRASP3, GLT8D2, SLC38A11, PSMC5, PLD3, GYG1, EPHB1, TMPPE, FAM120A, ZNF24, LENG1, SENP1, RNASE3, SIX4, LIN9, POLI,
TSPAN14, USP54, MC5R, TBC1D24, TULP1, FAM76B, CCDC28A-AS1, AK1, SCG3, DYNLL2, CROCC, LSM7, ZNF26, FAM32A, CALM1, ZDHHC20, PPIE, PKN2, ALDH1B1, TJAP1, BMPR1A, OPLAH, CFAP20, CRIPT, SLC19A1,
ACP5, PER3, ANAPC11, EPM2A, NECTIN3, NAE1, BTD, SUV39H2, ZNF529, KCTD6, TYSND1, CHADL, RUVBL1, C19orf53, CEP70, ASS1, NDUFB1, SPTY2D1, CDV3, RFX3, RNFT2, STK25, HNRNPF, KDM4A, CCT7,
KLHL20, SHANK2, USP15, SRSF7, MAD2L2, GIPC1, PI16, SMIM20, RNPEPL1, CDIN1, CNTFR, ZNF589, HMGN1, HSD17B1, OR1Q1, CDH15, GTF2E2, KLC2, RAB15, ATG9A, SEC31B, CHST12, SOX6, GPR155, ADGRG7,
KIF21A, KEAP1, ARRDC1, PML, C1orf159, TMEM69, ARHGEF17, GCLC, AP4B1, ATP13A2, SLC26A6, PDS5B, MAPK1IP1L, ETFA, JUP, CHUK, RAB37, CLNK, F11R, IER3IP1, MZT2B, MMRN1, SH3GL3, MXI1, DNAJC3,
PMEPA1, C19orf44, RFC4, MTERF1, GXYLT1, WDR20, IL32, P2RX1, DGUOK, FAM194C, TMEM143, IPO8, ENO2, STIL, B4GALT7, PSMA6, UBA1, IDUA, IL15, FOXO4, RAE1, RASGRP2, PALM2AKAP2, NFKB2, CWH43,
ABHD14A-ACY1, MIEF1, GTF2B, MYADML2, PRORP, SMARCD1, FAM120B, GFOD1, DEAF1, LRRC45, RBBP8, TSPAN8, ITIH6, SLC16A3, EHD1, EDIL3, ADCY4, UBE4A, PSMB9, COMMD3, GSTP1, UBE2O, ELOB, ADAMTS1, TMEM203,
TMED6, ZBP1, ADORA2A, NAXD, NPHP1, DRD3, TMEM132E, COPS7A, ATP5PD, MEST, FOXH1, SCD, IKZF2, CKLF-CMTM1, KIF7, NAXE, ANGPTL6, POMGNT1, NHEJ1, CDK2, RNF103, COL17A1, JAM3, YPEL2, MAP3K3,
ALG8, RPS11, CFAP410, PEG10, ATF6, PCDHGA1, AHCYL2, CFAP100, RAD51B, TBP, EPHX4, CAPN5, SIKE1, GGA1, SERPINE1, PPP1R12C, MPV17L2, PNPLA2, GPRC5B, ZNF696, ZNF823, MINDY2, IFRD1, TTC21B, SGK1,
UNC13A, IL1RAP, DLGAP1, PPP3CA, VSTM2A, TXNL4A, TUBG2, NHLRC2, SLC25A17, DICER1, LARP1, MTR, CCDC137, FAM227B, DIMT1, CD164, NANOGP8, GOLT1B, ASB13, PRM3, RRP15, POLR1A, BLZF1, VILL, ATP6V0D1,
C2, EIF2AK2, DAB2, TP53RK, DRAM2, VPS9D1, ZNF385C, ZNF714, CRYZL1, CERKL, FZD8, ZNF561, COMMD6, YAP1, ACSBG1, SPSB2, MAP3K9, RPL36AL, AACS, EHD4, BCL11A, EFNA1, NMT2, JMY, DNAJA2,
POGK, ZFYVE1, F2RL1, UBE3C, GUK1, BAZ2A, ANAPC5, INO80B-WBP1, CYP46A1, NADSYN1, LUC7L2, RNF213, HSPG2, KCTD17, DLEU1, MDP1, PSMC1, IQGAP2, ZNF843, MPLKIP, CMBL, ITGB2, LHX6, PIK3AP1, TOP3B,
ARHGAP32, XYLT2, ZC3H11A, PLEKHO2, UCHL3, ANKS1A, RPAP2, DHRS13, DRD1, ZNF117, PIDD1, OSBPL9, HOXA3, NUP214, LEKR1, DUSP15, SPACA3, ZNF558, AOPEP, BNIP3, MPPE1, C8orf44, NPC2, TAS2R40, SPRTN,
RAB6A, ZXDC, LAMA5, UNC5C, C14orf119, ERAP2, ZCCHC2, H2BC12, LINGO1, CCS, CPEB1, ZNF540, MYOZ3, FARS2, FIBIN, TXNRD2, TDRD1, TMEM259, TMTC2, AARSD1, RBM18, URB2, TMEM185A, ANKRD26, DNAH6,
BCL9L, CLK3, AEBP2, SDC3, DGCR8, MYL7, SORT1, PARL, GATAD2A, PSG6, FGF5, SMYD4, TBC1D15, ZNF16, KLHDC4, METTL14, DEDD2, SAFB2, ZNF84, SMLR1, LDHA, LAMTOR5, KIF5C, BLOC1S2, COX11,
BNIP2, TSPAN10, PACRG, C4orf50, FAM76A, NUP85, TFCP2, BRCA1, PLAAT4, AMACR, ELOA, ABHD17B, RCE1, YEATS2, TTC28, C1R, CPS1, PCCA, ARFGAP3, C3orf52, METTL9, TRIT1, MID1, JUNB, DHRS4L2,
FBLN1, IMPACT, SMIM15, ELOVL2, KRR1, PREX1, PHF19, RIPK2, RRP1B, NR4A1, STXBP4, CEBPD, FURIN, PNRC1, TFF3, ALDH1A2, RUBCNL, NMUR1, NLN, PGAP1, RNASET2, DNAJC6, TSR2, PGAM5, SLC44A4,
CTDNEP1, SSU72, FAM217B, MAPKAPK5, PLEKHB1, HSPE1, DERPC, ANKIB1, TRIM47, DIRAS1, TDH, IPO9, CD47, DNAH2, ADTRP, SFPQ, MCM4, CNDP2, DNALI1, GNL1, TFR2, PUM2, DPF3, SGCE, ZKSCAN5,
PGLS, DPAGT1, ARHGAP27, ACTN2, H2AX, MYH11, AKAP8L, MTFR1L, CKAP2L, ZNF750, SAC3D1, FGF8, APBA3, NR3C1, TSC22D1, CCT6A, UBE2Z, BHLHE41, CNPY4, POLR3G, IL10RA, PDZRN3, AGTPBP1, NFATC2IP, PRCC,
DHX35, PIGS, NOL8, ISCA1, NCDN, IFT46, RPL17, GRIP2, DIAPH1, SPTSSB, TLCD3B, UBASH3B, ISCU, SMG5, HIF1A, HHAT, TAMALIN, PCYOX1L, SMIM31, EPS8L2, CENPC, AHCYL1, ZC3H7B, ANKS1B, RAP1GAP,
UPK3B, JAG2, JMJD6, PRICKLE3, MYO10, PPP2CB, MAP3K14, PCYOX1, SFRP1, ECI1, RAD51C, PKD1, AAMP, TNK2, XPNPEP1, ITGB1, CDK5RAP3, DGAT2, RAB3IL1, NOP58, PPP6R1, KDM4C, TIGD4, BRME1, PORCN,
GCK, FBXW8, XPO6, ACSL3, KIRREL2, BPI, ATXN7L3B, TBC1D31, SRPK2, TMEM242, DNAH1, AKIRIN1, HNRNPUL1, UBE2L5, CYP2D7, PXK, FIGNL1, WFS1, POLR3E, ARLN, RNF145, MIB2, EXOC3L4, KPNA1, ITGB4,
PSMG2, MBNL1, RAP2A, NDUFA11, CYP2F1, TBX18, CLUH, TOP1MT, FSD1, PLEKHG2, APEX1, LRRC27, DPM1, PIGW, PATL1, VPS18, SLC41A1, UBXN11, LGR6, TRMT13, IMPDH2, VASH1, TFAP2C, OARD1, ZNRF2,
PTGS2, MCAM, TRAK1, NDUFAB1, GLO1, EIF4E, ZDHHC7, CENPP, LEMD2, WDR83OS, TP53BP1, KLHL24, PDIA4, PRSS55, TBXAS1, MKNK2, TSSC4, WDR46, FBXO15, PPP6C, DENND2B, NDUFV1, CXXC5, RAMAC, IRF1,
COX14, SYSRN, RXRA, CCDC157, PPP4R4, NRAS, DERL1, NR5A1, TFB1M, CHPT1, LEPROTL1, GPR19, PEDS1-UBE2V1, YJU2, RIOK3, HOXA5, BCL2L11, CHPF, TRIM26, CACYBP, BCCIP, GNA12, JCAD, MZB1, PIM3,
DCPH1, ZNF221, ARV1, H2BC11, CHD4, TRIM44, PGBD3, CALN1, NKD2, PGLYRP2, TMEM165, SAA2-SAA4, HAGH, USP18, ALDH3B1, MBOAT2, NOTCH3, ATP1A2, HMGCR, MVD, PCNX2, CHMP1B, DAGLB, AGBL2, NANP,
LIN54, OAF, ZNF821, ARL8B, SORBS1, TATDN1, EHD2, CLIP1, STX12, MRPL9, YPEL1, RRBP1, ZMYM2, M6PR, DYM, MAP6, ATP6V1G1, ITIH4, FNIP1, QTGAL, NEBL, SECISBP2L, ARF6, GPR17, FKBP2,
TRABD, EXOC2, PSMD11, GNAL, ATP9B, MFSD12, SDHA, TAX1BP1, ADNP, PPME1, GALNT12, CCDC191, ASH1L, ZNF141, USO1, CPEB4, IL19, SEMA5B, RMP64, SLC9A2, CEP57L1, TFAM, UGT1A3, RNF6, NDP,
CHSY1, STX5, MAP2K2, CTNNBIP1, RAG1, LRBA, ZBTB17, FAM220A, PGM5, PARPBP, PDCD2L, ING5, VAV1, LZTS2, TRAV20, PELP1, ZNF451, LMNTD2, C1D, SULT1A1, UBA52, FYTTD1, ATP6V1G2, DHRS2, PHLDB1,
PVALB, RPAP3, TENM3, LETMD1, PDP1, PRPF19, HIC1, RANBP2, MCOLN3, MRPL1, GGT7, KCNK10, SPNS2, PAXBP1, NUTM1, PTPN6, TACC2, EIF3F, MAGI1, ATAD3B, UBE4B, TMEM45A, CDC25B, UBOX5, HILPDA,
BBS12, MBOAT7, USP43, STK11, IL17REL, ACYP2, PLD4, SENP2, NOMO1, ZAP70, NCAPD2, H2BC4, LAMTOR3, NDUFAF3, KLHL21, RAC1, ATAD3A, RAPGEF6, SLC17A3, LIPC, EPB41, ZDHHC14, GNAT1, SLC7A6OS, BFAR,
SLC27A5, KIAA1191, PISD, GDE1, TRIM37, SCAMP1, STXBP6, WBP2, MSN, RBM20, CEPT1, GMPPB, CCDC22, PPP2R3A, RPUSD4, ATP9A, ACTN4, TASOR, SLC45A4, PHF10, CTDSP1, SCUBE2, PHF2, SNX1, ING4,
PIAS1, GFM1, SPCS2, TCEA2, ELSPBP1, SDSL, BCOR, ZBED11, ENKUR, ACBD4, ABCE1, ITPRID2, NAPRT, LTAP1, ERBIN, TINF2, DNAH9, C2CD3, EIF4E3, SETD3, GANC, TMEM201, INTS10, OXNAD1, HIBADH,
TMEM134, ASB10, KLHL6, RSPH14, ACE, SFXN2, UBIAD1, RELA, PFKFB3, GMEB1, NUCLEOLIN, WDR26, DENR, AARD, ZNF44, ERI3, NOP53, TWF1, SLC4A8, WIPF1, SPCS1, PNMA1, IL1RN, SERINC5, TAGLN2,
ANGEL1, ALX4, CYB561D1, MGST1, SAP30BP, ZNF503, ABHD2, CFAP69, ZNF646, MAGIX, CMKLR1, ZNF704, ATPSCKMT, NCOA4, COQ10A, C19orf81, PHF7, TESPA1, API5, MT2A, TRPM1, SARDH, ZNF687, GMPR2, C11orf42,
EXOSC3, MRPL4, BTF3L4, ARL5B, S100B, CYP19A1, CDK14, PSMG4, COQ10B, MED8, GNS, RBIS, TRAP1, CEP97, FLVCR2, DEXI, SON, TOP2A, ACTL6B, BLOC1S6, SLC22A8, TMED3, CEP131, CFAP68, TNFRSF1A,
TPRKB, PPA2, KCNH1, FANCB, PPP1R18, NPY, ZC3H4, MTRF1L, CLEC4F, MRPS18B, FARSA, LRRC56, PGR, SNAP29, CHKA, TLE1, PPM1A, FHIT, RFLNA, ZNF787, ZNF789, ANP32E, TOR1AIP1, H2AJ, PEX3,
COMMD10, FBXO17, TZMP1, MAPKAP1, AGR2, CTU1, SEMA3B, RYR1, ZCCHC18, CANT1, TIGD5, RIDA, HEBP1, SQLE, GLUD1, IVNS1ABP, VAMP1, BTG2, HENMT1, SSC4D, FAM135B, TADA3, ASB18, CLPTM1L, TIMELESS,
ASPSCR1, PAQR9, PPIA, TMCC1, COG2, SLC25A24, ZNF737, FAM20B, GEMIN5, AP3M1, BLOC1S3, IL17RA, CCNE1, KPNA4, NDST2, OSBPL7, ZNF461, CEP63, BABAM2, ARL2, TBX6, ADAT3, EEF1D, PPP1R14B, NAA16,
RAD52, SMAD6, UIMC1, ADPRHL1, HPF1, IPO11, RNF10, CYP8B1, RASSF8, KLHL2, MAP2K5, GAREM1, PIAS3, EXOSC1, RC3H1, SLC6A17, NSD2, ALAD, NACA, FCHSD2, FAM47E, GNPDA1, KDM2A, MSRA, PRR34,
TMEM53, UNC5A, ZBTB47, SH2D7, NSFL1C, ATP6V0B, C1QL2, TMEM98, YIF1A, UFD1, CLN3, ACSM1, CSGALNACT1, TRABD2B, GPCPD1, POLR3B, NDST3, ST3GAL1, ATP8B4, TMEM238, ZMAT2, MRPS12, SKP1, CHCHD6, RPS13,
KCNN4, MGRN1, JARID2, SYS1-DBNDD2, SLC35B3, MCAT, ZC3H7A, SLK, EIF2AK3, THOC2, AKAP1, ALAS1, SLC60A2, JRK, MARCHF5, HOXB6, FOXJ1, SAXO5, AGRN, SHKBP1, PCID2, SUCLG1, APTX, TMC6, MAFA,
VEGFA, MRPL44, RNASEK, ST13, UQCR10, PDCD7, GPLD1, MEF2A, POGLUT1, FAAP20, SUB1, KIF15, GFM2, MTFR2, VMA22, GLS, TMEM256-PLSCR3, SPAG7, FANCM, NEK9, WDR4, CCDC6, CLDND1, COG5, RAP2B,
RAB12, SCFD2, UBE2R2, KHNYN, SLC25A29, PPP6R2, EIF1, RASL12, SMPD1, PIK3R2, TMED7, NOP16, SNAI1, SUPT6H, NXT2, FBXO8, SOX2, SPMAP1, TSN, RBM14, EHF, DNAH12, MTCL2, NAA35, CUL3,
GTPBP3, ADAMTSL5, ZNF74, GALT, EDF1, GPR135, NGFR, MRPS10, SUPT3H, IGSF23, FADS1, GUSB, C4orf33, DNAJC13, GNG2, IL10, FFAR1, PPP1R9B, USF1, FANCA, PLPP3, THG1L, NR4A2, DLGAP5, AOC1,
GABRG3, ANAPC13, AGBL1, MCM8, ANKHD1, ZNF655, HS3ST1, FBXL9P, ERP29, RBM10, ZNF253, TSC2, CRAMP1, CDK5R1, CDCA3, MDGA1, PDZD7, DYNC2I1, COQ7, XPOT, PGAM1, FXR1, UBR2, PHC2, PRR18,
RHOBTB3, TOB1, EDEM3, MROH5, VDR, TMEM160, NOP14, SCNN1G, PHB1, QKI, POLR1H, ZNF79, IL4R, PITPNB, PDE6D, ZNF850, SCAMP5, LINS1, STIM2, NEUROD1, PLPPR2, SRI, CFAP119, ARHGAP8, TK1,
CLIC1, HUWE1, TBC1D8, GCNT1, USP22, CDH24, DZIP1, PEMT, SEPTIN2, SCNM1, AGFG2, ZNF688, E2F6, DCUN1D2, AP4M1, PSMD4, RPTN, PDE1B, PLEKHF2, FOXD1, FZD4, BRI3BP, RTN4R, SLC27A4, AMPD3,
XRCC1, TUBA8, ZNF575, TMCC3, PTPRQ, MED18, NDUFS5, PRPF40B, RET, SF3A2, INPP5A, ASTE1, SEC23IP, HDAC8, NCK1, EPB41L5, HK2, ELOVL5, NPSR1, MRPL32, ZNF180, CCHCR1, ANGPTL7, MFSD1, EEF1A2,
TTC23, RHBDF1, EFTUD2, POM121C, RPL23, TRPT1, ZFP36, H2AC25, PABPC4, APOC4, SNRPB2, TATDN2, WNT5B, ST3GAL5, ZNF34, POLQ, PTPMT1, SLC35B1, TGIF2, UAP1, TRIM62, RASGEF1B, MARS2, BBIP1, GVQW1,
SOX11, REG4, KMT2B, POLR1B, CHAT, SEC22C, GID8, ESPN, CEP295, C12orf60, COL11A1, EEF1AKMT1, VCPIP1, WNT4, SAMM50, RAB6B, TADA2B, RASAL1, TUBG1, CYCS, CC2D1A, NCBP2, EPC1, SLC49A4, EMC7,
ZMIZ2, TLN2, AJAP1, HHLA1, NPPC, CNST, RECQL4, TUBGCP6, NDUFS2, TUT7, CDKN3, BBS1, GP6, MRPL37, DNAH5, ZRANB3, HS3ST2, SBK1, ZBTB2, PRKACA, AKNAD1, FSCN2, MRPS24, SNX25, FAM3D,
CNTRL, E2F4, WDR64, IGFALS, ODF1, FMO4, ATP5MF, TOR1AIP2, SIM1, AGPAT3, SSH3, TIAL1, ZC2HC1C, ZNF536, LRRK1, NAF1, SLC25A12, GET3, WDR90, TRAF1, ARPP21, BCL7B, CASTOR1, KLK6, STAT1,
WNK1, GZF1, FANCG, PTDSS1, UBXN4, OST4, PRIM2, IFT172, RFX8, ZSWIM6, MKLN1, KLHDC2, NUP153, TRIM25, SGK3, KRTAP10-1, ISLR2, LIAS, ZNF267, TMEM59L, NAA10, YIF1B, BORA, SUMF2, CSRP1,
UFC1, ADIPOR2, TCP1, PARVG, GBA1, ATG7, WDR6, DHX16, IGLV5-52, BCL3, KIF1A, HPCA, CFAP251, UQCR11, TACC3, DAG1, H2AZ2, PIP5K1A, USP41P, SV2C, VPS35, HIPK3, LIAT1, ZNF76, ZNF526,
ZNF33A, SFSWAP, IGSF1, NELL2, WSB2, ALG5, H1-2, CATSPERG, TOM1, LPO, ANKRD34A, RAB3A, PUS1, MILR1, ABCA8, DYRK4, POMC, NQO1, F8, RAB27A, SYNRG, CRIM1, NCBP3, KDM7A, TMC8,
ARRB2, VIPR1, NAPEPLD, ERCC5, LMTK3, KCTD9, QRICH1, HMG20B, CCL18, COL20A1, CNMD, WARS1, CCDC12, SNX21, MRPL11, SLC25A3, TRDV1, PEX1, DRC9, CDK16, THUMPD2, WDR54, TMEM169, ARNT, SNAPC2,
TUFT1, ZNF763, LILRB3, YAF2, GALNT15, SLC24A1, CLDN6, COL27A1, REEP6, ZBTB21, HSPA5, IL18R1, FTO, AKR1E2, NAIF1, CYRIA, ZNF280D, ARF3, SP110, GMNN, DHX58, PTCH1, GTF3A, DRC8, GALNT16,
FBXO22, PANK4, MAPT, MARVELD1, HDGFL2, UBA5, TRAF7, CREB3L2, PECR, MYL12A, TP53I11, EPHB2, NTRK3, MTIF2, HSPA1A, LRFN2, DOCK2, HPN, RPS19, ZFP91-CNTF, TMCO4, ALDH18A1, SNRPG, RO60, HSDL1,
DCXR, TFAP2D, CTSZ, CPNE1, ZNF200, SAYSD1, ITLN1, RBBP4, MRPL51, ZNF329, PFKFB2, TRAPPC1, PKD2, SERPINF1, SSH2, TH, SEL1L, SSBP1, MDH1B, TMEM116, SLC16A13, DERL3, PPP1R3C, SLC50A1, B4GALT3,
STX4, VTI1A, ANLN, MEIS1, HERPUD1, NMNAT1, DNAI4, ADNP2, VAPB, DRC3, SRRM1, PRR5L, KAT6B, PAIP2, ZNF283, SHBG, NUP188, ZNF384, EIF5, SRSF4, KATNAL2, CPEB2, MYLK, CLK1, SEPTIN4,
ELMO1, LRRC59, POLR2J, MYL6B, VDAC2, PIGU, NACC2, PUF60, ADSS1, ACLY, MT-CYB, ANXA6, EPHA4, GTSE1, PPP2R5E, DUT, LARS2, FTL, PJA1, GADL1, TM9SF4, ZFP90, ADAM11, UMPS, NOP10,
SSR1, RPL12, CENPF, NDUFB9, PRKG1, CNOT9, POLA2, TTYH3, ZNF606, PET100, ATP1A3, CD163, SERPIND1, LNX1, JUN, RNF11, PPP1R13B, MAP4K1, POLR2K, ZBTB39, NR1D1, TCIRG1, TET2, RCBTB2, TAB1,
CABP4, CERCAM, NT5M, C2orf76, PRR12, COL16A1, TIGD7, AFAP1L2, USP31, SPRYD3, RNF167, SUCO, SOX30, MOK, TMEM40, COA5, DNM1, ADORA3, VPS26B, RPS15, POLE, SEC11C, RSPH9, SACK1B, HNRNPUL2,
PRRC2B, R3HDM1, LILRA5, NDNF, WASHC3, GPR35, MARS1, NELFCD, ZBTB20, TTI2, SZRD1, PIH1D2, YJU2B, ZFTRAF1, TP73, TMEM268, AIFM3, PARK7, POLG2, RFPL2, LRP5, CYP2R1, SLC39A9, CGN, PVR,
LSR, RPL32, HPS3, SLC6A12, SLC25A53, KRT86, N4BP2, GPR39, SNAPC4, PROK1, PCDH7, ZNF566, WDR27, PI4KA, CTSB, SCRN1, ABHD13, TENT5C, CCPG1, ZSWIM4, PAQR3, PKP2, CLCC1, RNF17, AMY2B,
LAT2, PHKB, KLF11, BPNT2, SLC4A5, NABP2, RMND5A, HNRNPA0, NDUFA6, E2F5, LHX9, TGM1, FBXO25, RECK, LY6D, BOLA3, RAB5B, SERGEF, URM1, YPEL4, AFTPH, SS18, DYNC1LI1, CCSER2, KCTD7,
AMN1, NHSL1, YBEY, TEX14, USPL1, DYNC1LI2, OSBPL3, ITPA, RETREG1, RUSF1, ANKRD13B, IBA57, LIG3, UGT1A4, MRPL12, DYSF, CDC25C, TEPSIN, SIGIRR, ALDH1L1, DNAJC8, GALP, DES, CCDC24, DENND2A,
TLK1, BTN2A1, TSPAN4, FSCB, NIF3L1, EEF1AKMT4-ECE2, NAGLU, ASPNAT, TSPAN17, RAPH1, FAM3A, LUZP1, EEF2, YTHDF2, NLGN2, EPM2AIP1, RXRB, TPM3, LITAF, NUP62, VANGL2, CCNB2, TNIK, PPP4C, PKMYT1,
PTRHD1, DOC2A, DENND4A, HTR3A, TMEM218, MRPS33, PARD3, ABCC8, WDR75, GVQW3, TRAIP, GOLGA2, POLR1D, FAM174B, ITGB5, C2orf81, KDSR, GPC2, ZDHHC4, RNF220, AP2A1, SIK3, SEC23B, MED24, PPFIA4,
AVP, P2RY14, PAK1, ZNF429, CLNS1A, ELMO2, CAPNS1, EPB41L3, DDAH2, H2BC26, GGCT, KANK1, SARM1, MRPL46, SGMS1, ARHGEF19, FAM117B, BUD13, NAP1L5, CCDC122, FABP6, PSG8, SPAG5, EPC2, GRK4,
CALB2, EPN1, TJP1, SNIP1, FLT4, FAT3, ZNF594, SLC5A3, P2RX4, JPH4, CTC1, UBALD1, ADH7, TAOK2, SLC39A3, VSTM4, MUC13, TXNRD1, TRIM59, RUFY1, HPCAL4, PDS5A, LRRC58, MYO15A, SARS1,
IL11RA, PPARG, ATF7IP, ECEL1, CEP43, SMARCD2, DHX34, DYNLRB1, SFXN5, ST6GALNAC2, NBEA, DYNC1H1, ZNF19, TRMT61A, SBDS, THAP4, THAP8, FOS, DNAJC28, CACNA1A, ZDHHC18, DNAJA3, MRPL15, ACTL6A, METTL22,
PDP2, KHSRP, ITFG2, RPAP1, CFAP90, UBTF, NF1, MAP1B, PPP2R3C, AP1B1, SRGAP1, VPS37B, MARCHF3, PPIL3, NME1, ALKBH2, DPY19L4, CERS6, RPAIN, SLC26A9, SLC26A1, C8orf48, CLN5, RPS6, DNAJC4,
PDIA5, EN2, ITPKB, RPL10, RANBP10, YIPF2, TGFB1, SOD1, FER1L5, WDR5B, ASXL2, PHKG1, KLHL42, RAD54L, P4HTM, FBXW11, CEP135, IMPA2, MRTFB, EIF4A2, AK6, HDAC2, ESRP2, SLC12A5, ATF4,
KIF6, YY1AP1, SERF2, CGGBP1, CTRC, GPRC5A, ZNF217, CDS2, CEP68, MYO9A, ARL5A, ZNF622, SLC49A3, EXOSC4, SET, BEAN1, FBXO45, FAM228B, MINK1, DDX25, MON1B, LPAR1, PPP4R3A, CAMKK1, TFPT,
P3R3URF, BCAT1, CCK, DPF2, MYADM, ADGRB3, GLRX5, MRPL53, TIMM44, IL13RA1, MRPL40, GSG1L2, RHBDD3, LRP12, OTUD1, UBR5, FBXO42, UNC5CL, MSH6, ANO7, CCDC134, ETFB, ADO, KRT222, PPIC,
IFT38, PDK2, WDR97, MPST, ZNF831, TEN1, AVPR1A, TPM2, IQCE, HSPBAP1, SEMA4C, TUBGCP3, CCL22, GATC, CST11, CSAD, CACNA2D1, DNAJC27, TNPO2, NUS1, LAMA3, AGO4, SENP8, ECHDC2, PURB,
RLIG1, KLHL22, RPS5, FLT3LG, TMEM33, KRTAP9-8, ADK, ERGIC3, MBIP, JUND, ARSK, TTC6, MIS18BP1, HSPB2-C11orf52, WDR83, RMDN3, STT3A, TMX3, CTNND2, PIGQ, LRP11, SCAF8, PMS1, TMEM65, WDR43,
PPM1F, YRDC, SMC1A, ETFDH, VSIR, KCTD14, NDUFS8, AMIGO1, HRC, ZFAND2A, HYCC2, POLRMT, UHRF1, QRSL1, EIF3I, RBM44, TONSL, LARS1, CCDC57, OLFML2B, SLC8A3, BCAR1, PTRH2, ADORA1, CCNF,
VPS11, SSX2IP, PENK, PRICKLE1, SALL1, UBXN2A, ZNF706, BAZ1A, ZBTB7C, PHTF1, TOGARAM1, CATSPERE, MICAL2, CMTM5, SF1, CPLANE1, CWC25, GGT1, CNTROB, PBXIP1, GRID2, ZNF106, TM2D3, PHLPP2, OTOG,
NNT, CDCP1, GTF2A1, CSPG5, IFRD2, PLEKHJ1, CCDC40, SMAD5, H2AC4, SZT2, FBRSL1, NFKBIA, SGTA, DDX3Y, CAD, COL2A1, NRP1, KCTD2, KIAA2013, TACR2, DCP2, CRADD, WDR36, PINX1, ZC3H15,
ZNF790, EML3, PAFAH1B2, RANBP1, MVK, MOB1A, PODNL1, STOML1, SLURP1, MANBAL, CBX3, POLD4, SLC9D1, STK4, AK4, ARGLU1, ALG13, LCORL, CYP24A1, NTPCR, MRPS9, CBX1, ZFAND5, NXNL1, STK32C,
INKA1, NUMBL, PLCE1, TTF2, SNRNP200, XRCC4, SLC8A2, CCM2, ATOSA, PLEKHG5, ZBTB37, METTL5, BAP1, ZNF799, KIT, SCIN, TRIM32, DCTN3, KLHL33, ASXL3, DVL2, ABCC9, PTMA, HGH1, ATP2A1,
ARID3A, COX7B, NME2, VIPAS39, NFYA, NALF1, ZNF367, EVA1C, LY6E, CKAP2, TRMU, SPINT2, LRRC71, CBLL1, AHSA1, PTGR2, KIF20A, PEAR1, OLFM4, TRAM1, AKR1A1, PTK7, ARHGAP42, SLC2A6, VAC14,
TRRAP, ZNF239, NADK2, ZNF77, CA2, HYKK, ZNF496, ZSWIM8, TRIM41, CAPN1, MED20, XRCC3, PICALM, ACSF2, SHCBP1L, HRK, LMO4, MAP1LC3B, CYP2W1, CFAP184, COX6B2, XKR6, AFF4, ZNF143, COPG1,
WDPCP, KRT73, CD81, SOS1, TMEM205, PTAR1, DNAAF1, IKZF4, SRM, MED7, ZNF648, DNAAF3, NKIRAS2, GRHPR, EFNB2, AMOTL2, ANAPC7, BDKRB1, ABCG1, MIPEP, S100A13, WFDC8, TBC1D10A, UMODL1, WDR38,
LRRC37B, PPP1R16A, MLLT1, NDST1, GTF3C1, LGALS9, TRIO, NIT1, CREG2, FAIM2, DNAJC5, SLU7, NSD3, CUX1, GUCA2A, GRINA, PDCD4, HOMEZ, STK38L, CCDC194, RGR, NDUFAF7, PPP2R2C, TIMM17B, SLC39A7,
SCARF2, ING1, TRAPPC8, CITED2, TNFAIP3, SUGP1, CHCHD3, PSMD5, FERMT2, DNAJB8, ARHGEF16, KIF13B, KPNB1, KRT80, SORBS2, RDH10, CLIC3, NAP1L2, PFKFB4, TMEM50B, PMEL, RASGRF1, SLC30A3, CDKN2C, TIGD6,
ZNF260, ZNF277, JMJD4, UGP2, KCNV1, NME7, STIP1, ZFPL1, SLC20A1, IP6K1, GABPA, SF3B4, TULP4, TNS3, BIN3, NT5DC4, CARMIL3, NCOA7, MAF1, MARCHF8, AIP, ZNF610, ALKBH3, CREBZF, TOP3A,
PEX26, ADHFE1, MBD6, SLC25A33, CPNE8, KLHDC10, ACOT8, PDK4, FDPS, GATAD2B, MTMR4, HSPE1-MOB4, TOR2A, SH2D6, RAET1E, LOXL4, FOXK2, PRH1, FADS2, COBL, NUBP2, AAAS, MECR, ZNF627, TMEM60,
ZNF407, SPEG, LRCH3, DYNC2H1, SP1, TRPC3, HLTF, RGS9, FBH1, C17orf100, TRAK2, FHOD3, ARHGAP5, CUL5, ERAP1, ZBTB35, B3GALT4, MYRIP, RGS22, SIAH2, CEBPZ, SNAPC5, TAPBPL, HOMER1, NDUFA7,
ARMC8, SNX22, EIF2S1, INPP5J, NEO1, NF2, ARHGEF1, SLC3A2, RTEL1, PIBF1, MUC5AC, RNH1, RYBP, GSN, MIGA2, PPA1, TMEM266, LAMB2, SPTSSA, EXOC1, PEX16, SLC13A3, MTPAP, WBP1, ELK1,
KIAA1328, NBEAL2, QSOX2, CYP39A1, CHIT1, TREML1, DCAKD, RING1, MAN1A1, EIF2B1, PRPF8, CADM3, TRIP6, INTS3, FEM1A, MIEN1, TSC1, PRR14L, CLSTN1, C5orf52, MORN5, STPG1, EFCAB3, ZNF519, TCF4,
POLD3, NAV3, EXOG, NAP1L4, DENND6B, BORCS5, N4BP1, FOXO3, EHBP1L1, SYN2, SELENBP1, KRTAP12-1, ANKRD13A, NLRP14, PSG4, RABIF, UNC13D, RSPH3, VDAC3, CLIC4, TMCO6, GOLPH3, EFNA3, MMS22L, PSMB4,
COL6A3, GTF2I, ITGA3, MLYCD, SLC29A1, MED12L, CLN6, CDK1, PPFIA1, LPIN2, LLPH, DDX27, CRYBB3, PACS2, MORC1, BLOC1S1, CISD3, ZNF181, BAHCC1, PLEKHH3, TCEANC, XRRA1, PPP2R2A, RIPK1, CAMTA1,
NUF2, TAS2R14, TBX1, CNIH3, CNTN2, MAP2K7, PRAF2, ERVK3-1, TEX53, HMGCL, GLIPR2, XRCC2, CDC5L, MBD4, LCN9, RASAL2, TMEM14A, GFPT1, NCBP2AS2, SCGB2B2, SYT5, KDM3A, PRLHR, GMIP, PPP1CA,
RAD51AP2, ASPH, KGD4, TIMM8A, OIP5, BIN1, CENPN, CHD1, RRAS2, ASPDH, MYBL1, HNRNPA1, TRAPPC2, SEC61G, P4HB, GNPTG, ARAF, KNCN, ERAL1, NEIL1, WIPI2, SRSF2, RFWD3, HMOX1, CHI3L2,
CAPN8, SLC12A8, TM4SF19, RHPN1, SOD2, C1GALT1C1L, EPB41L2, GCDH, SRRT, ABI3BP, NDUFV2, TRAM2, SLC31A1, SLC22A5, KCNK7, CNOT11, DHX32, SELENOH, PPAT, SNCA, CCDC28A, CLGN, BAP18, CWC22, IQGAP1,
MGAT4B, WHAMM, AKT1, FADS6, VIRMA, MGLL, STX10, TULP3, ADAM30, PTCD3, ZC3H10, UROS, ZNF614, SYT4, SELENOP, CYP1A1, ACHE, PIK3CD, UBXN8, FASTKD1, S1PR5, SLC6A20, RNF19A, SLC35A2, TUFM,
SLC20A2, HNRNPK, ATP2B1, GPR180, MCC, SH3D19, BCDIN3D, ACADSB, CPLX3, DBH, AMZ1, TPO, TMEM190, DNAJC11, ZNF793, LIMS2, SSBP3, SDF2L1, GRIK3, CPAP, FAM221A, FAM177A1, LRRC8B, ZNF484, YIPF5,
ATP13A5, GSDME, ZNF518A, SSTR3, GRK3, PRUNE2, CCDC85C, GAL, ERBB3, MFAP1, CLASP1, UTP11, ZNF514, UBE2K, WDR73, GORASP1, CALCRL, YWHAH, ABHD6, OGDH, CASZ1, RALGDS, CORO7-PAM16, CCDC186, PHYHIPL,
PTK2, MTOR, KCNK1, NTAN1, SNX10, SETDB1, NUP98, GAK, JSRP1, AFAP1L1, SPATA13, SACK1D, TAF6, ZFAT, GTF3C5, ERLIN2, DIPK2A, CCR4, C1QTNF2, GRIN1, NTRK1, ABCF1, ICA1, RXFP4, INAFM1,
EXPH5, BRMS1L, DOCK8, HYAL2, SPATC1L, EDRF1, PHTF2, TPD52L1, APOL2, PCDHB13, ADGRG6, MTCL1, ERLIN1, LRRN2, MYBBP1A, ABCA2, MYO1F, KIF22, CCDC167, MED28, SLC35E3, UBE2S, CREB3, NKX6-3, COL13A1,
ARFIP2, CXCR6, DDA1, NR6A1, STON1, DMPK, GRB2, CCDC187, TMPRSS5, ZBTB25, DEMA1, RBM42, DCP1B, STX3, SLC16A10, RAB3D, POMT2, MAP1LC3B2, RCOR1, TAP1, ERGIC2, ZNF609, RBKS, MTA2, MPG,
MAPK12, ACKR5, PNISR, NEDD8, TXLNG, SPTLC2, COPA, SNRNP70, CCDC142, ANKLE2, WDR55, ANKRD17, LRRC31, SLC39A11, XPO1, ANKRD7, PRAMEF20, CSNK2A1, OXSR1, SLC25A34, ZNRF1, FAM216A, PIP5K1B, RUNDC3A, RBL1,
PAN2, CFP, AUP1, FHL1, CHST6, MTHFSD, GABARAPL1, PGM2, MMP16, TTC32, MMRN2, TCERG1L, PDE11A, FPR1, NTAQ1, ARMC9, POP5, TRIM8, GPATCH11, SGO1, WDR59, NIPBL, CHMP4A, WDFY3, ZNF91,
MORN2, POC1A, PAN3, DIXDC1, C1orf105, ANP32A, SPIRE1, CILK1, POLR3F, PPP2R5C, JAZF1, ZNF852, ARHGAP1, FAM187A, POU5F1, EBF4, ARMH4, TMEM253, SPIN2B, GLMN, REEP4, ACOX3, SVOPL, FOXA1, CORO1B,
RAB33A, RNASEK-C17orf49, B3GAT1, GLCCI1, MB21D2, HSF2BP, PPIF, H2AC7, TLE3, ZMYND19, GNB1, PUS7L, MS4A6A, MCM5, ZNF140, TUBGCP5, RPL30, SDE2, AK3, NEU1, OSTC, MLLT10, ADAT2, ZNF3, UBE2J1,
LIPT2, ECH1, GNB4, SNED1, SLC5A2, PRKAA2, DAZAP1, PSMD13, SH3RF2, TDRKH, EID1, BANP, TDG, ISM2, KRTAP26-1, PABIR1, OR8K1, NHERF1, TNKS, CAPN2, NAPA, JMJD1C, FBXL5, ARHGEF11, SPOCK2,
CARS2, NR1D2, MYBPC2, CD320, GAPDHS, ELP3, CTNND1, PHF21B, HPCAL1, THBS1, TMEM135, PMM1, FBXL2, KIF2A, KIAA0753, CCDC43, ATP5MK, CDHR3, SPACA9, ITPKC, TIMM9, RNF214, SYS1, PHF8, INAVA,
JAK2, KIF2B, COPS6, AHNAK, SYNPO2, TROAP, CITED1, SENP3, SCAF11, FAR2, GSTA4, KDM6B, ZNF527, GDI2, TIA1, NR2F6, EPHB6, PTHLH, SEC14L1, MSL1, ENAH, DPYSL4, KIF2C, BTRC, TREX2,
ZNF544, CYB561A3, CDKN1B, RPS6KA2, GUCD1, STOX2, STOML3, ASAP1, STPG4, KDM5B, RPS23, IGHD3-3, GCNT2, TMED10, MIF, TSLIG2, SNRPF, KCNJ12, ATXN7L2, TAFA5, USP48, FEZ2, NUDT1, LLGL1, RNF125,
KPNA6, DNMT3A, NIBAN2, PIN4, FSAF1, MFSD11, RHOA, MFF, RPS6KA5, RBM17, SAMD4A, TOPORS, HRAS, MAN2C1, TFDP1, CMTM3, MRPS31, PGRMC2, ACOT6, UBTD1, ANKHD1-EIF4EBP3, PMS2, PUS3, BRD8, ARHGDIG,
CYB5B, C2CD4B, PCYT2, PCNX3, RIPOR2, MFAP3L, WFIKKN2, MAL, PPP1CC, TPRG1, DDR1, PRODH2, SNRPB, TBC1D16, DNAJC25, CNPY1, C14orf39, OSGEP, NOSIP, TERB1, GSX2, FNDC3A, NAP1L1, TMEM183A, FAM50A,
CTRB1, MIDEAS, BDP1, GPR27, CEND1, PAF1, MORF4L1, ARID5B, WDR87, DOCK5, ZNF470, SHTN1, SND1, ZNF286B, RPS6KA1, COQ9, WDR18, SIRT3, SVBP, LFNG, PDLIM2, TPCN1, AIMP1, CD244, IGF1,
SCP2, FDX2, ZNF428, KCNQ3, COX18, CCNB3, ALKBH8, CHST3, CHMP7, SCPEP1, CLN8, HR, MOB4, DTWD2, ARL6IP1, SLC9A4, COPS2, AP2A2, ERN1, COG4, MEX3B, TGIF2-RAB5IF, EML5, ADPRS, ATP6V0A2,
CRKL, STXBP2, SLC9A1, RCAN1, CERK, TDRD3, ARRDC4, CCDC174, CDON, WTAP, SMIM29, GNG5, ADCY2, ZNF680, DISP3, B4GAT1, SYNCRIP, SKA2, YBX1, BCKDHA, RTN1, TMEM187, PHF14, RAPGEF2, TATDN3,
GTF2A1L, CLIP2, LACTB2, FAM8A1, NDUFA2, PLEKHH1, TRIM39, KIZ, CCL23, PRMT2, FIGN, SWSAP1, SMYD3, MARK4, NEDD4L, ZNF709, ENG, LYPLA2, DOLK, LGALSL, FBXL14, TBR1, TMEM67, TCF25, PADI4,
ULK3, ZNHIT1, PIWIL1, HNRNPH3, EMD, CACNB1, DOCK6, RPS19BP1, CAMK2N2, BFSP2, KCNJ3, DUSP13B, RNF19B, CDK20, BCL6, MR1, PPP1R2, MYL12B, ATP2B3, LSG1, TVP23B, BTBD3, TRMT10A, PARS2, ANO6,
PTGER1, PURA, PDCD11, LMNB2, UNC119B, LIMK1, ACTC1, SLC15A4, TTI1, MIA2, DUSP2, ZFP36L1, EXOC7, RHCG, KNOP1, ZBTB9, XBP1, MPP1, ZNF165, CMTM4, GEMIN6, COG6, MYO9B, POP1, CUL4A,
PSMD7, DDHD2, UBC, NPY2R, CDC45, CSMD1, PCSK6, TRPC6, SFMBT2, EPOR, PPP1R8, SELENOF, TCOF1, PPP2R2B, MYRF, YEATS4, NPAS4, SNTG1, GLYATL2, SHMT1, NANOS1, PSPH, SIRT1, PDGFRA, TLL2,
MXD1, MMS19, ATP6V1E2, TBC1D25, BCKDK, SRCIN1, SMUG1, FERRY3, PTPN11, MORN4, STON2, MEA1, FOXL2NB, IGDCC3, TTC13, HOXC10, NRDC, COX6B1, INVS, LLGL2, RND1, RBMX, ZMAT5, DKK3, PUM1,
SPECC1L, SMIM30, NBR1, DUSP14, P3H3, TMEM125, MTBP, NUAK1, ACTR1A, SH3YL1, TENT5B, ZNF443, GRK1, BMI1, ERMARD, GRK5, DLX3, PIGP, DAB2IP, STK16, PRPF18, MLH1, PUM3, ABCC1, SCN4A,
EIF2B4, PLXNA3, OTUD6B, BRSK1, ORAI2, FNTB, COL21A1, RTN4RL2, CALU, PRLH, TTLL7, CSNK1G2, ZNF827, KDM1B, CHMP2A, PLXND1, PPIL2, LAPTM5, GLIS1, RGL2, LCN6, ARHGEF37, CCDC88B, SYT16, MED15,
PDIK1L, GLI2, TBPL2, PRSS1, RBMS3, WNK2, ZEB2, MCFD2, ZNF570, MPZL1, ZNF460, TMBIM6, NEK11, RLIM, ZNF565, GPR20, CPAMD8, FOXP2, OR5V1, HEATR4, COMMD4, TNFSF9, JAKMIP1, PAFAH1B1, PLCD3,
CLCN7, PSENEN, RGS14, EPS8L1, TMED8, PLXNA2, RSRC2, KIAA0513, DECR2, TRNAU1AP, RFX5, STXBP1, RPS2, RER1, CCN5, HARBI1, ZNF251, SERPINA4, TPMT, FMC1, SDF4, VBP1, DPP6, ESYT1, COIL,
KHDC4, UNKL, ALDH1A3, CIMIP4, MRPL34, ZNF511-PRAP1, SPTB, SHOC1, FDFT1, RIC8B, NXPE2, ANKRD2, CCDC124, SPESP1, SLC25A13, SLIRP-OT1, PPP2R1A, MRPL3, PPP2R1B, NUDT16L1, BRD3OS, PTPRK, GLB1L2, BCL7C, CCDC138,
COPS4, VEZT, LBR, DOT1L, ST18, KDF1, TCF23, SCLT1, MFSD8, TTC16, AGAP3, LGALS8, NSUN2, TBC1D28, WWP1, NPTN, PTRH1, TBCCD1, ARHGAP17, POC5, TRPC4AP, POMGNT2, MTREX, TBCEL, ASDURF,
PTGDS, LRRC41, GTPBP2, COL5A1, CRPPA, CNP, PLPPR5, PLCG1, JPH3, CSF3R, RPS14, TNFRSF12A, SMARCB1, SLC25A27, ZFP41, OMA1, RNF187, MRPL24, KDM1A, RRAGB, EIF4E2, FGD3, TIMM21, PDCL, NPM2,
EIF3A, EEF1E1, DLGAP4, LTB4R, FOSL2, TRMT10B, CLTC, CGREF1, PLIN2, GIGYF2, ARHGEF10, SLC38A5, VTA1, MALSU1, HYPK, ARRB1, IFT27, ZNF771, SNUPN, PNPLA7, MRPL2, AXIN1, GGH, MIF4GD, POLR3C,
MT1M, MNT, ELF5, PPP2R5D, CIROZ, SOX7, UBE3D, FAM181B, ACD, ANKRD36C, DGAT1, ZNF83, DTD1, MAMLD1, ABLIM2, STAG1, DNAJC2, MRPS11, FIRRM, FRYL, TBX20, HDLBP, TMEM97, SLC2A10, INPP5K,
HTATSF1, KIAA0319L, GLE1, RUNDC1, ATP5MC2, SLC25A25, TNFAIP1, DGKG, ITGB3, PRR7, UVSSA, ZNF430, RAD54B, SVOP, NRN1L, CDC16, IL15RA, PCDHGA8, SCAPER, ZNF541, TFDP3, TBL1X, SMG6, MSL2, H2AC21,
SLC2A1, NUB1, BBS2, KMT5B, ARHGAP44, PGF, THAP1, MLLT3, RBAK, ARID4A, TMEM182, COL6A2, CACNA2D2, TMED1, HSF1, MON2, PRR11, DNMT3B, HACL1, TK2, SHB, MMP17, RRP12, SLC16A14, B4GALNT3,
SLC26A11, COG1

Transcription factor: CLOCK (clock circadian regulator)
